Phenotype: Marcus Gunn jaw winking synkinesis
Species: Homo sapiens
Database: Human Phenotype Ontology gene annotations
Description: Unilateral ptosis with associated upper eyelid contraction and contraction of either the external or the internal pterygoid muscle. It is thought to occur because of congenital miswiring of a branch of the fifth cranial nerve into the branch of the third cranial nerve supplying the levator muscle. In Marcus Gunn jaw winking synkinesis, elevation and even retraction of the affected eyelid is triggered by chewing, suction, lateral mandible movement, smiling, sternocleidomastoid contraction, protruding tongue, Valsalva maneuver and even by breathing.
Identifier: HP:0025186
Synonyms: Marcus Gunn jaw-winking syndrome; Pterygoid-levator synkinesis; Trigemino-oculomotor synkinesis
Parent terms: is a Abnormality of eye movement

Genes with this phenotype in their diseases (13):
- CHN1 (chimerin 1): Duane retraction syndrome (ORPHA:233, occasional)
- COL25A1 (collagen type XXV alpha 1 chain): Congenital fibrosis of extraocular muscles (ORPHA:45358, occasional)
- KDM6A (lysine demethylase 6A): Kabuki syndrome (ORPHA:2322, frequent)
- KIF21A (kinesin family member 21A): Congenital fibrosis of extraocular muscles (ORPHA:45358, occasional)
- KMT2D (lysine methyltransferase 2D): Kabuki syndrome (ORPHA:2322, frequent)
- MAFB (MAF bZIP transcription factor B): Duane retraction syndrome (ORPHA:233, occasional)
- PHOX2A (paired like homeobox 2A): Congenital fibrosis of extraocular muscles (ORPHA:45358, occasional)
- SALL4 (spalt like transcription factor 4): Duane retraction syndrome (ORPHA:233, occasional)
- TOGARAM1 (TOG array regulator of axonemal microtubules 1): Joubert syndrome 37 (OMIM:619185, 1/5)
- TUBA1A (tubulin alpha 1a): Congenital fibrosis of extraocular muscles (ORPHA:45358, occasional)
- TUBB2B (tubulin beta 2B class IIb): Congenital fibrosis of extraocular muscles (ORPHA:45358, occasional)
- TUBB3 (tubulin beta 3 class III): Congenital fibrosis of extraocular muscles (ORPHA:45358, occasional)
- WDR26 (WD repeat domain 26): Skraban-Deardorff syndrome (OMIM:617616, 1/15); Intellectual disability-seizures-abnormal gait-facial dysmorphism syndrome (ORPHA:513456, occasional)
